beta-aspartyl-peptidase activity
Danio rerio, Gene Ontology annotations

Catalysis of the cleavage of a beta-linked aspartic residue from the N-terminus of a polypeptide.

Identifier: GO:0008798
Parent terms: is a omega peptidase activity; is a threonine-type peptidase activity
Aspect: molecular function
Evidence codes: IBA biological aspect of ancestor; IEA electronic annotation; ISS sequence or structural similarity

Genes annotated directly (3):
- si:ch211-256m1.8 (si:ch211-256m1.8): enables, IEA
- asrgl1 (asparaginase and isoaspartyl peptidase 1): enables, IEA; ISS; IBA
- si:dkey-103j14.5 (si:dkey-103j14.5): enables, IEA
